CIAO2B (Homo sapiens): relations recorded in MSigDB transcription factor motif sets

CIAO2B has its expression controlled by ELK1; GABPA; GABPB2; IRF1.